# autosomal dominant vitreoretinochoroidopathy

Organism: Homo sapiens
Source: GenCC gene-disease validity submissions

Genes (1):
- BEST1 (bestrophin 1): moderate (autosomal dominant, Ambry Genetics); strong (autosomal dominant, Labcorp Genetics (formerly Invitae)) PMID:11585313 PMID:15452077; supportive (autosomal dominant, Orphanet) PMID:18611979 PMID:21072067; definitive (autosomal dominant, G2P) PMID:12543751 PMID:15452077; 1 more

Identifier: MONDO:0008662
